Gene set: PMC3145607__F7
Species: Homo sapiens
Database: Harmonizome dataset PFOCR Pathway Figure Associations 2024
Description: Ingenuity Pathway Analysis (IPA) on genes modulated by BaP in G2/M-enriched MCF-7 cell cultures (Pathway Figure Optical Character Recognition, )
Study: PMC3145607
Link: https://pfocr.wikipathways.org/figures/PMC3145607__F7.html
Set type: pathway
Association: protein-pathway associations extracted from figures in published literature
Measurement: association by literature curation

Genes (36):
SH3RF1, NBN, EGR3, HINT1, OSBPL6, DLD, GSTM1, BAX, MEF2D, COX6A2, PRKCA, ARNT, SLC2A1, TP53, PGR, CARD6, UBE2K, SUMO1, DNAJB9, NPM1, MGMT, TXNIP, PDHA1, CNOT1, NFE2L2,
SCAPER, HSF1, AUTS2, APBB2, MPHOSPH6, GLYCTK, PRKCE, COMP, ANKRD29, DNAJB4, CABLES2
